# spg20

Organism: Homo sapiens
Source: Harmonizome dataset GeneRIF Biological Term Annotations
Set type: biological term
Association: gene-biological term associations from literature-supported statements describing functions of genes
Measurement: association by literature curation

spastic paraplegia 20 (Troyer syndrome). This gene encodes a protein containing a MIT (Microtubule Interacting and Trafficking molecule) domain, and is implicated in regulating endosomal trafficking and mitochondria function. The protein localizes to mitochondria and partially co-localizes with microtubules. Stimulation with epidermal growth factor (EGF) results in protein translocation to the plasma membrane, and the protein functions in the degradation and intracellular trafficking of EGF receptor. Multiple alternatively spliced variants, encoding the same protein, have been identified. Mutations associated with this gene cause autosomal recessive spastic paraplegia 20 (Troyer syndrome). [provided by RefSeq, Nov 2008] (NCBI Entrez Gene Database, 23111)

Genes (3):
ITCH SPART WWP1
